Organism: Homo sapiens
Source: ChEA3 tissue library, colon
Content: genes co-expressed with the factor in samples of this tissue

Co-expressed genes (300):
BRAF, CCSER2, FBXO30, TEAD1, RB1CC1, NEK7, FGF2, RASA1, PKD2, EPG5, NFAT5, CDC73, SGCB, EHBP1, USP34, CEP170, MAP4K3, WDFY3, PURA, RBFOX2, GPR135, CLIP4, CDC42BPA, ZDBF2, FBN1,
PARVA, IGIP, ZNF175, RBPJ, CCDC50, ANKRD50, ITGB1, MBNL1, PCDHGC5, GSK3B, SLAIN2, AFF4, RNF217, MAP1A, CLMP, WWC2, FRS2, DDR2, AKAP11, ALCAM, MACF1, KATNAL1, GALNT13, ARID5B, PCDHGB9P,
CLOCK, MAP4K5, CLASP1, SPOCK1, ZFHX4, PCDH7, NECTIN3, MYOF, HELZ, BACE1, RP11-797J4.1, RIMOC1, DST, ZMYM4, REEP3, NANOGP5, FNDC3A, WDR26, MTCO3P19, PRKCA, RP11-317B17.4, RAB3GAP2, ASH1L, KCTD4, BMPR2,
FRMD6, SOS1, CREB3L2, MARCHF7, CTD-2540L5.9, BPNT2, PPP1R12A, CLIC4, CCDC80, ZBED6, LAMC1, GREM1, NF1, MTND4P32, HSPD1P11, LOX, MTMR9, ALDH1L2, B3GALT2, CEP290, MAP1B, MKLN1, BRD10, FHIP2A, RAB11FIP2,
TMPRSS11D, RPS20P15, TPM1, ASPH, PIK3C2A, INPP4B, ATP2B4, BPTF, AP004289.2, RHBDD1, PRKD1, HMCN1, UACA, CPLANE1, EXT1, NHLRC2, RP11-568G11.4, PPP1R3C, LATS1, PHF20L1, PIK3CA, ARHGAP18, SERINC1, SCAND3P1, KCND2,
MED13, SULF1, NIPBL, TBCEL, NCKAP1, RP11-274J7.3, ITGB1P1, ASCC3, CDK14, AGFG1, PCNX1, RPL6P12, SERPINE2, CPED1, RP11-309L24.6, ZFPM2, ARHGAP21, TMX3, LRCH1, TRIP12, RBMS2, DNAJC13, FERMT2, FAM13B, EFR3A,
CDK17, SLFN5, ZC3H11A, MYCBP2, UBR5, MRAS, ITGBL1, YTHDC2, PCDHGA2, TAS2R3, SEMA3C, SCAF8, VEZT, DMTF1, CDH11, HIF1A, AC003989.4, PDS5B, ERCC6, OTUD4, PCDHGA7, DLC1, SPIRE1, ZKSCAN8, ERBIN,
TJP1, MYSM1, TMEM47, TBL1XR1, FAP, PREPL, BBX, DYNC2H1, PALLD, RP11-767L7.1, JMJD1C, NTM, RAPH1, RAB3GAP1, RIC1, VPS26BP1, VCAN, RAB11FIP1P1, POLK, ATRX, SERINC3, ZMAT3, FAM204CP, SENP6, CALU,
DAB2, BLTP3B, PBRM1, MTATP6P19, TMTC2, TAS2R18P, NRK, RP11-556O9.3, C2CD2, PHACTR2, ZNF644, JMY, FGD6, PTAR1, ADAM12, HTR2B, RASSF8, CC2D2A, SLMAP, SAMD4A, SEPTIN11, HEG1, CDH2, RAB3B, VEGFC,
NEXN, MTCO2P19, WDR44, ANTXR1, ALMS1, SETX, AP000769.1, CALD1, AIDA, ACTC1, WNK1, FAM114A1, RP11-30L15.4, RSF1, SMAD9, AC069063.2, DNAJC21, RP11-762B21.5, VGLL3, ITGA11, CTD-2339M3.1, TBC1D19, DGKI, TNKS2, ARID2,
QSER1, RALGAPB, UBN2, ZNF407, TAS2R30, ELL2, AC013461.1, RP11-443F16.1, EPS15, SEC63, ZZZ3, RFX7, RP11-328C8.2, DICER1, RP11-162G10.1, MYO9A, TRPC5, INHBA, FN1, PHF3, DDX18P1, INVS, TAS2R20, TIMM9P1, RP11-1174L13.2,
MFAP5, FCF1P7, RALGAPA1P1, BNIP2, CHD9, OMG, TAS2R14, CLIP1, ADAM9, TP53BP1, MOSMO, ZFC3H1, RP11-136F16.2, ENAH, PAPPA, TASOR, MTND2P2, MAGI1, NAV1, FILIP1L, RAB23, AKT3, SGCD, ATXN2, PPP3CA

Transcription factor: MBNL2 (muscleblind like splicing regulator 2)
